HAND1 (heart and neural crest derivatives expressed 1)
Homo sapiens, ChEA3 tissue library, adipose

Content: genes co-expressed with the factor in samples of this tissue

Co-expressed genes (300):
RP11-3B12.4 C2orf72 HOXA13 WFDC10B MRGPRX3 CA9 HAND2 IL6STP1 RP11-692N5.2 ITPKA RP11-561N12.5 PRLR SLPI CHRNA6 TREML3P CTBP2P4 HK2P1 NEFM VTN RP11-294L11.1 RP11-364P2.2 WFDC3 RPL23AP59 KISS1R HOXD13
RPL10AP5 CGREF1 RP11-134K1.2 ASPHD1 UNC93B2 RP11-366M4.1 NR2F1 RPL36AP15 PTPN20CP SACK1H CTC-273B12.7 RPS15P9 BTF3P2 TENT5B PDCD5P2 HMGB1P20 SERPINE1 NPM1P18 RP11-474G23.1 RP11-60C6.5 CTD-3222D19.2 ADGRG6 FTH1P3 CTD-2014B16.2 EMILIN1
FIBCD1 PFKFB4 FTH1P21 PDPN CPNE7 CTD-2233C11.3 RP11-534L6.3 CTD-2349P21.1 AC234582.2 RP11-344N17.9 KCNS2 RP11-312J18.5 PRSS21 RP11-45P22.2 RPS2P6 SLC22A31 NDUFB10P1 RP11-69M1.4 RP4-781L3.1 HMGN1P35 LOC102724560 SPON2 RAD23BP1 AC008522.1 MICOS10P3
RANP1 RP11-324J13.1 RP11-144L1.8 LDHAP4 RP11-33A14.3 TCEAL6 RPL13AP2 AKR1B1P2 RPSAP24 NPW SLC16A3 RP11-262D11.2 CNN2P1 SEMA4B HNRNPCL2 KRTAP1-5 RP11-435F13.2 RP11-108O10.8 CREB3L1 RP11-443I9.1 CH17-12M21.1 RP11-174O3.1 RP11-25H11.1 PARP4P1 RP11-389O22.5
COL6A2 FRG2IP RXFP1 RP11-57C19.2 RFLNA HNRNPA1P47 APLN AKR1B10 SMCO3 GAPDHP69 RP11-462L8.2 RPSAP1 PABPC1P2 MIMS3P RPL29P7 RP11-216N21.1 SRY RP3-342P20.2 SLC12A8 PSAT1P4 CTD-3214H19.4 RPL12P2 RPL10AP3 KNDC1 PPIAP9
RP11-109L13.1 RPL21P127 TPRKBP1 RP11-360D2.2 ACTG1P23 TIMCCP1 ERO1A ARF4P1 AC093106.4 KCNH5 RPL37P10 RP11-289K10.1 PCDH8P1 RP11-122G18.7 RP11-778D9.4 COL6A1 RPL8P2 RGMB HDGFP1 PDCD1LG2 RPS2P24 CTD-2410N18.5 RP11-1036F1.1 SUMO2P7 RP11-113C12.2
CTA-215D11.4 RPL4P1 RP11-244F12.1 RP11-680H20.1 RP11-298A10.2 CTC-232H10.1 PLOD2 RP4-641G12.4 MELTF TRIM63 TNFRSF21 BNC1 RPS20P24 RP11-568J23.1 PPP4R4 PPIAP33 RPL5P27 CTD-2192J16.15 P4HA2 NUS1P3 TPI1P4 RP5-1120P11.4 METRN TIMD4 RP11-382N13.1
HSP90B3P RP11-393N4.2 DENND10P1 CTC-454I21.3 SPMAP2L TMEM132A TOMM20P1 RP11-67P15.1 RPL21P2 SLC25A6P2 APCDD1 RP11-810O3.2 RP11-183G22.1 SPATC1L NPM1P24 HNRNPA1P44 AB019441.29 PITX2 TCEAL3 RP1-140J1.4 LY6E FBLIM1 NME2P1 ATP5F1CP1 HNRNPA1P12
COX6A1P2 RPL23AP97 ASIC1 KRTAP2-3 IFNB1 CTD-2086L14.1 FTLP5 RP11-815J4.7 GAPDHP58 RP11-831H9.11 RP11-114H7.1 RP11-728K20.1 SNRPEP5 RPL21P39 IFI6 RPSAP39 HNRNPLP1 EVC LBP SERTM1 MED15P3 RPS3AP39 PANX2 MME HNRNPA1P55
JSRP1 RPL15P2 ALOX15B RAB38 RPL7AP34 GLULP3 APBA2 SERPINB2 HMGB1P9 TAFA3 RPL23AP29 AC011530.4 RP11-366L18.1 ISL2 HAGHL RPS27P25 AKR1B1P7 RP4-654H19.2 COL9A2 AC073465.3 ZNF296 TGFBI EEF1A1P21 EEF1GP2 HNRNPA1P39
RPL21P11 OXCT2P1 AC003006.7 RP3-340B19.2 RP11-134K13.2 CLMB PCSK9 ISG15 P4HA1 CT62 VEGFC RNASEH2CP1 RPL24P2 HNRNPA1P67 ARSJ RP11-54C4.2 RP11-777J24.1 PPAN-P2RY11 GUCY2D RPL18AP16 ANXA2P3 ANXA2P1 LLFOS-48D6.2 RPS8P10 RPL7P59
MFGE8 ADH5P4 GLRXP3 PANX1 STIP1P3 QSOX1 GAPDHP28 SLC13A3 RP11-436H11.1 RP4-595K12.1 RP11-553N16.1 RP11-118H4.1 CTD-2017D15.1 RP11-676F20.2 RPL36AP53 RPL5P12 IGF2BP2 YBX3P1 RPL3P3 RPSAP61 MIF TMA16P1 RP11-646D13.1 MEIS3P2 RPL36AP10
